Set: Rev-mediated nuclear export of HIV-1 RNA
Species: Homo sapiens
Database: Enrichr library BioPlanet 2019
Set type: genes taking part in a curated pathway
Resource: https://tripod.nih.gov/bioplanet/

Genes (27):
NUP85 NUP188 RAE1 NUP42 AAAS NUP153 SEH1L NUP210 RANGAP1 NUP98 NUP35 NUP155 RCC1 POM121 NUP88 NUP93 NUP43 XPO1 RAN KPNA1 RANBP1 NUP50 TPR NUP214 NUP205
KPNB1 RANBP2
